# mitochondrial translational elongation

Organism: Drosophila melanogaster
Source: Gene Ontology annotations
Aspect: biological process
Evidence codes: IBA biological aspect of ancestor; IEA electronic annotation; ISS sequence or structural similarity

The successive addition of amino acid residues to a nascent polypeptide chain during protein biosynthesis in a mitochondrion.

Genes annotated directly (5):
- mEFG1 (mitochondrial translation elongation factor G 1): involved in, ISS; IBA; IEA
- mEFTs (mitochondrial translation elongation factor Ts): involved in, ISS; IBA
- mEFTu1 (mitochondrial translation elongation factor Tu 1): involved in, IBA
- mEFTu2 (mitochondrial translation elongation factor Tu 2): involved in, IBA
- mRpL44 (mitochondrial ribosomal protein L44): involved in, ISS; IBA

Further genes annotated to more specific terms (2):
CG30100, CG4884

Identifier: GO:0070125
Synonyms: mitochondrial translation elongation
Parent terms: is a translational elongation; part of mitochondrial translation
Child terms with annotated genes: rescue of stalled mitochondrial ribosome (2)
